# positive regulation of myotube differentiation

Organism: Homo sapiens
Source: Harmonizome dataset GO Biological Process Annotations 2023
Set type: biological process
Association: gene-biological process associations from curated gene annotations
Measurement: association by literature curation

Any process that increases the frequency, rate or extent of myotube differentiation. Myotube differentiation is the process in which a relatively unspecialized cell acquires specialized features of a myotube cell. Myotubes are multinucleated cells that are formed when proliferating myoblasts exit the cell cycle, differentiate and fuse. (Gene Ontology, GO_0010831)

Genes (8):
- MAML1 (mastermind like transcriptional coactivator 1)
- SMYD1 (SET and MYND domain containing 1)
- PIEZO1 (piezo type mechanosensitive ion channel component 1 (Er blood group))
- ATP11A (ATPase phospholipid transporting 11A)
- MAPK14 (mitogen-activated protein kinase 14)
- MYOG (myogenin)
- MMP14 (matrix metallopeptidase 14)
- RBM24 (RNA binding motif protein 24)

Link: http://amigo.geneontology.org/amigo/term/GO_0010831
